mmu-miR-672
Mus musculus, Enrichr library TargetScan microRNA 2017

Set type: predicted targets of a microRNA
Resource: http://www.targetscan.org/

Genes (1812):
Ncor1, Htt, Cmtm3, Slc6a2, Gpbp1, Pate3, Bnip1, Chchd1, Fzd5, Gpr26, Slc25a46, Map7d2, Ncaph2, Dnajc16, Nalcn, Dph3, Adprh, Vash2, Polr3g, Msl2, Stn1, Spata6, Mn1, Tsn, Polr2f,
Zdhhc9, Pter, Rest, Ndst1, Dok3, Lztfl1, Yeats2, Pxdc1, Plekho2, Mrpl49, Ptp4a1, Abca9, Patj, P2ry4, Stimate, Asb15, Dgke, Snw1, Lrrtm3, Pabpc1l2a, Gcm1, SERPINA1, Cilk1, Ppp2r3a, Sfrp1,
Lynx1, Dcaf17, Gpr85, Cggbp1, Rai14, Gpcpd1, Nrip3, Vash1, Thumpd3, Pigr, Tspan11, Acvr2a, TMEM183B, Eif4ebp2, Ccser1, Mrpl16, Pxn, Ttyh3, Muc20, Fam234b, Fbxo30, Tent5b, Elfn2, Naa38, Fosb,
Engase, Plekhm1, Arhgef10l, Alg10, Lypd6, C1qtnf1, Sirpa, Usp13, Kcng4, Wfdc12, Pla2g12a, Sf1, Unc93b1, Cep44, Ncbp1, Gnb1l, Shc4, Cacnb4, Rs1, Tasp1, Tmem252, Vangl1, Lrrfip1, Ubr5, Plod1,
Alpl, Plxna2, Tedc2, Dhx35, Fbxo46, Krtap8-1, Zfp106, Prrt2, Usp31, Gli2, Atp9a, Lrrc69, Ercc2, Kif2c, Camk2d, FAM205A, Htr7, Afg2a, Syngr1, Spopl, Gtpbp1, Ints7, Atp6v1c2, Kif16b, Gabrg2,
Glg1, Nav3, Rbfox2, Samtor, Tnfsf15, Sema4d, Calu, ZNF3, Thap12, Igsf6, Ing4, Mpig6b, Acot1, Tmem135, Aim2, Cog5, Ttbk1, Rbms1, Fzd4, Arsk, Abcc9, Spata21, Fem1c, Eif3j1, Stx17,
Ttc28, Mat2a, Gmip, Mdga2, Stx16, Dpy19l1, Tll2, Phc3, ZNF470, Tex10, Rictor, Reep2, INS-IGF2, Sack1c, Nsd1, Cdkl4, Kctd3, Gucy1a1, Pip5k1c, Preb, Smad5, Rbpms2, Kdm1b, Ephx1, Grik5,
Cxadr, Cacna1i, Zfp14, Ankrd34c, Npc1, Kcnh1, Slc39a8, Cacna1e, Ddx54, Rab43, Gad2, Pafah1b2, Papolg, Rnf126, Dock3, Ikzf1, Ptges3, Il2ra, Ugp2, Camkv, Nos1ap, N4bp2, 4833439L19Rik, Meaf6, Cracr2b,
Tsfm, Thbs1, Klhdc7a, Lgalsl, Mtor, Clk2, Marchf3, Naa15, C8ORF44-SGK3, Carnmt1, Zdhhc3, C19ORF73, Art1, Xpr1, Tmem144, Scn2b, Ahctf1, Fbxo33, Slc39a11, Slc25a4, Lysmd3, Gls, Ephb1, Cadps2, P2rx7,
Flot2, Lrrc15, Myoz2, Cd276, Farp1, Epha7, Hoxa13, Exoc5, Chordc1, Tead1, Ica1l, Ikzf4, Mapt, Kpna1, PRAMEF11, Crem, Anln, Slc25a18, Mcfd2, Arhgap11a, Arhgap26, Ncoa1, Jcad, Kdm6a, Cemip,
Prune2, Slc18a1, Prpf40a, Pank1, Zdhhc18, Nav2, Bcam, Cep85, Blk, Cngb3, Opa3, Cadm2, Sbk1, Tpx2, Prdx3, Sdhc, Reep5, Shisa9, Rd3, Acap3, Adcy2, St8sia3, Aak1, Acap2, Cav1,
Septin6, Osbpl8, Clec12b, Sparcl1, Ctxn1, Fam53c, Asb7, Abtb3, Fyco1, Sh3bp2, Cdk6, Eddm3b, Sh2d5, Pan3, Col6a3, Slc11a2, Usp28, Il17rd, Antxr1, PBOV1, Itgb1bp1, Stra6, Pacsin1, Ccz1, Lamb3,
Gp1bb, Dcc, Impact, Carm1, Dusp16, Mllt1, Syncrip, Atg2b, Colq, Hlcs, Itih6, Larp1, Gatad2b, Rnf152, Tbrg1, Katnal1, Casp2, Tpgs2, Gnal, Mindy2, Wdr26, Itga11, Sec16b, Disc1, Vasp,
ZNF395, Gja3, Tln2, Map9, Ttc9b, Sik3, Adap1, Stk35, Pcgf3, Efr3a, ISY1-RAB43, Napa, SERPINA3, Sik1, Adam12, Atp6v1h, Igfbp4, Mapk4, Rps6ka3, Hdx, Nln, Pde4a, Sfxn5, Nxn, Dcdc5,
Hfe, Ing5, Itch, Col26a1, Cd83, Slc1a2, Kif1a, Kcnk10, Sh3tc2, Slc25a47, Pigq, Arhgef37, Myo1c, Celf1, Dcun1d5, Fam131c, Mcam, Adamts18, Dcaf11, Or51e1, Tanc2, Flt1, Rhob, Klk7, Slc6a20b,
Rapgef4, Slc38a12, Ftsj1, Vgll3, Fam20a, Scaf11, Ppef2, Pals1, Agpat5, Scube3, Rnf19a, Uqcrh, Pitpnm2, Clcn5, Kctd16, Sash1, Sp6, Serp1, Sphkap, Trim44, Zfp322a, Usp3, Pdik1l, Phlpp2, Hsdl1,
Pirt, Prrg4, Bfar, Bcat1, Bend4, Sv2a, Psd3, Mocs1, Map1a, Zfp503, ZNF197, Bmf, Gpr107, Rapgef5, Zc3h4, Prelp, Nid1, Prdm16, Ppp3r2, Nr2c1, Adgra2, Dhfr, Jakmip3, C9ORF47, Trpm5,
Dlg2, Kptn, Cntnap2, Tnfaip8l3, EDDM3A, Adcy1, Elk4, Phf20l1, Tafa4, Gfus, Adamts19, Fbxo34, Btbd3, Glul, Dusp3, Zfp410, Fiz1, Itgb3, Mtmr14, H1f0, Slc35e4, Ppm1f, Tomm70a, Lpcat1, Shc3,
Gipc3, Tbc1d15, Zfp366, Lrrc49, Naif1, Kdm4d, Ldlr, Cox15, Usp37, Tmem59l, St6galnac4, Epha4, Adamtsl3, Gxylt1, Tmem95, C1qtnf7, Lepr, Vax1, Rcn2, Cnpy2, Pax8, Dctn5, Caprin1, Wiz, Slc26a1,
Ttll3, Ptpn9, Pus1, Cyth4, Vwa3a, Ube2j1, Tab2, Ddx6, Agps, Ube4b, Dnm3, Palld, Ephx2, Sh2d4a, Cdc42bpa, Parva, Plagl2, Jmjd8, Zfp112, Rnf185, Nhs, Tcf7l2, Gatc, HLA-DOA, Memo1,
Gnrhr, Ltbp2, Nox4, Ppara, C9, Nrg3, Zbtb40, Plekhg2, Slc19a3, Ago1, Klf12, Pcsk1n, C5ORF30, Adcy5, Cotl1, Btn1a1, Dock5, Phf20, Aktip, Ears2, Cdcp1, Cstf1, Farp2, Klf10, Stx6,
Dip2b, Erbb3, Tent4a, Erbb4, Lamp5, Has3, Atg4c, Col5a1, Rnf4, Zeb1, Creg2, Rnf145, Otulinl, Mrps25, Efemp2, Ophn1, PPAN-P2RY11, Mapkapk3, Mesd, Eif1, Cpsf2, Tmem179b, Ccr2, Cyb5rl, Apcs,
Cyp19a1, Tmem154, Hs6st3, Alx4, Rhoq, Mfhas1, Kcng3, Parn, Gnat1, C5ORF56, Rrp7a, TCEAL2, Fgf5, Mms22l, Myzap, C1ORF21, Snx13, Ptpn11, Cry2, Galntl6, Slc16a2, Elf5, Ankib1, Lonrf2, Top2a,
Tmx3, Zik1, Sulf1, Mmp25, A1cf, Pla2g2d, Zyx, Ccdc3, Chrna9, Epb41l4b, Hdac4, Bnc2, Gdpd4, TRIM73, Edem1, Cbx2, Ro60, Cdc73, Rad18, Gpn3, Pou2f1, Tmem143, Efhc2, Slc41a1, Pigk,
Rnase13, Sh3pxd2a, Ces5a, Arhgef33, Cd300lg, Sgk3, Tmpo, Slc25a45, Wnt5a, Cnp, Rtkn2, Sema6a, Kirrel3, Cmklr1, Orc4, Cyp1b1, Zfp148, Megf11, Ppm1b, Pdcd4, Cdc14b, Tsc1, Grhl3, Gpr88, Terf1,
Eea1, Ttpal, KIAA0930, Htr4, Ift140, Wdr33, Mccc2, Ppa2, Cyp26b1, Coro1c, Chrnb4, Dtx4, Klhl29, Prkaa2, C10ORF105, Tnfsf10, Rassf7, Uba1, Cbfa2t3, Srrm4, Sgcg, ZNF585B, P2RY11, Elavl3, Naaladl2,
Ptgs2, Aff2, Tut1, Foxo3, Jade3, Ammecr1l, Glrx, Patz1, Hcn1, Nav1, Fam81a, Dlgap2, Hcn4, Tub, Ulk4, Gucy2c, Itga9, Mlec, Luzp1, Ocrl, Mavs, Rab20, Slc4a4, Tram2, Npas3,
Nsmf, Arpc4, Cd59a, Tmod3, Aif1, Nr2e1, Nucks1, Oxsr1, Rpain, Ric8b, Eapp, Dpy19l4, Med12l, Dcaf7, Dennd5b, Glb1l2, Dlc1, Slc9d1, Chd9, Sec13, ZNF226, Map3k7cl, Vti1a, Angptl4, Glt6d1,
Mapkapk5, Otc, Sulf2, Mbd1, Fut9, Gpatch2, Cpeb2, Kcnj15, Parp14, Lmo4, Plp1, Chst3, Scn3b, Ptprb, Aebp2, Kcnk5, Fscn1, Sdr16c5, Clip3, Myo7a, Khnyn, Tnip1, Ttc39c, Mall, Nsun6,
Dcun1d4, TAZ, Tsc22d3, Bmp8b, Akr7a5, Ddrgk1, Prickle2, Syt1, Psmg2, Rev3l, Chrna4, Tor2a, Mest, Mapk6, Xkrx, Atf7, Txnl4b, Klf8, Epha5, Dsn1, Sox10, Pi15, Slc66a1, C16ORF82, Sidt1,
Fbn2, Foxp4, Itk, Gemin7, Clock, Syn1, Alkal2, Dync2li1, Ywhae, Dap, Ypel1, Ripk1, Yy2, Gas2, Pex12, Tceal7, Abi2, Cux1, Stard7, Spry4, Crtc3, Aqp2, Kdm7a, Gdnf, Atpaf2,
Fam91a1, Foxn3, Gins4, LAMB4, Fkbp5, Was, Nrg1, Baiap2l1, Scp2, Asic1, Zfhx3, Lin28a, Cdk2ap1, Dcaf10, Spg7, Hpd, C18ORF54, Cd44, Tmem117, Clrn1, Mthfd2, Gprc5b, Sbf1, Bcdin3d, Sqor,
Stard3nl, Krtap13-1, Dnal1, Klhdc1, Ddah1, Zfp865, Tmod2, Ifnb1, Rcbtb1, Fbln5, Msantd2, Arhgef6, Grin2a, Krt5, Bsn, FUT10, Msrb1, Cenpp, Fkbp1a, Slc14a1, Clint1, Stim1, Ttk, Pde10a, Fgf2,
Rab24, Eif5a2, Daam2, Metap2, Map3k3, Zfp664, Hmgxb4, Ppp6c, Tollip, Esyt2, Inpp4b, Mtmr10, Hycc1, Inpp5k, KIAA1324, Ncam1, KLLN, Septin7, Neto2, Lrrc20, Hmga2, CLLU1, Hmgb3, Ywhaq, Sall1,
Slc9a8, Wnt8b, Als2, Atrnl1, Adad2, Heph, Sox18, Zdhhc8, Bcl2l11, Lmx1b, Cdh4, Srp72, Ipo5, Fchsd2, Lhfpl2, Ccdc88c, Saxo2, Fbxl8, Sertm1, Mtx2, Paip2b, Rnd2, Rnf39, Plin5, Glp1r,
Faxc, Ttc7, Ikzf3, Mmgt1, Sec14l2, Ehd3, Ahrr, Cyp1a1, Reep6, Pdcl, Tex13b, Nrk, Btd, Astn1, Ifnlr1, Cdc42bpb, Hipk2, G6pdx, Bmp7, Net1, Zfp341, Zfp507, Slamf7, Unc45b, Cd248, Nrbf2,
Kmt2c, St8sia2, Lyst, Xrn1, Fam222a, Srgap1, Stk4, Gatm, Arvcf, Hivep1, Macrod2, DNAJC25-GNG10, Celf2, Pafah2, Bcl2, Kars1, FCGR3B, Mthfr, Tax1bp3, Prkn, C3CER1, Igf2bp1, Timp3, Slc38a2, Csgalnact1,
Catsperz, Slc25a30, Gask1a, Ube2k, Itga2, Tbc1d9b, Ctnnd1, Lrp2, Coro6, Piezo2, Dnmt3b, Ppp1r12b, Lrp2bp, Cdyl2, Rims1, Prmt5, Acss2, Nanos1, Mid1, C1ORF116, Haus2, Amer1, CLEC18B, Dyrk2, Ahcy,
Zfp185, Sh2d4b, Slc17a6, Pogk, Cnnm3, Sorl1, Mtf1, Hspb7, Tbc1d14, Fam124a, Kbtbd8, Ccnt2, Siah2, Slc26a9, Sar1b, Stk40, Nadk, Mtcl1, Ptpdc1, Chl1, Ctnna2, Kcna3, Mnmip1, Rbm8a, Mxra7,
Adarb2, Aars2, N4bp1, Spats2l, Cox10, Hunk, Cldn15, LINC00598, S100a16, Bace2, Crtc1, Myo5a, Ptpn20, Agpat3, Rrp1b, Rundc3b, Fli1, Adgrb3, Acbd5, Bicral, Lims2, Cdo1, Mapre1, Atrx, Havcr2,
Srxn1, Snx30, Ebf4, Scd1, C5ORF51, Calca, Ogg1, Mbnl3, C5ORF24, Pskh1, Mark2, Tfec, Heca, Hdc, Wdfy1, Cdc25b, Rad51d, Glmp, Gnb5, Grm4, B3glct, C20ORF203, Cdon, Pkd2, Angel1, Ank3,
Pgr, Ovol1, Mta2, Mkrn1, Arl6ip5, Kbtbd12, Tmem106b, Ccdc81, Trpm8, Medag, fh, Ccl11, Ganc, Cnih3, Samd4, Rufy2, Srpk1, Ark2c, Ralgps1, Jph2, Rpap2, Fam8a1, Fndc8, SNHG28, Rcan1,
Pla2g3, Nrgn, Pdk3, Arhgef12, Ralgps2, Csdc2, Pik3r1, Rangrf, Nup98, Trp53inp2, Cyb5d1, Pgp, Pknox2, Aicda, Dstn, Ptpn14, Tmtc3, Bcl7a, Phtf2, Tigit, Far2, Timm10b, Adamts10, Bdh1, Fam76a,
Fgf11, Cbl, Nsd2, Fxr2, Cacna1b, Atg7, Hnrnpdl, Plekhg4, Myc, Arc, Pkp2, Ap1g1, Ryk, Enox2, Hoxb13, Chrdl1, Vstm2b, PRAMEF4, Garem2, Psen1, Ak2, Rgs3, Vps13b, Fxr1, C3ORF70, Man2a2,
Tgfa, Slco3a1, Srsf1, Slmap, Ints2, Dpf2, Sema3a, Setd1b, Tex19.1, Vps11, Jagn1, Rab40c, Pi4k2b, Krtap24-1, Ikzf2, Ascc3, Dlx3, Macf1, Gpatch8, Actr2, Rybp, Ccdc190, Bmp8a, Slc34a2, Rnase1,
Arhgap6, Sil1, ZNF483, Vegfb, Arfgap2, Upk3a, Adamts5, CCZ1B, Prkcsh, Oaf, Frat2, Smug1, Gata6, Setd7, Itga5, Tshz2, Aftph, Gspt1, Nacc2, Fam114a2, Nr6a1, Lcorl, Tmem183a, Pcsk6, Tmem200a,
Hic2, Lamp1, Arid3a, Tkfc, Xylb, Epha8, Slc35f3, Slc30a8, Ahcyl2, Pmp22, Clec7a, Hnf4a, Nts, Wnt7b, Phip, Slitrk4, Smg1, C15ORF52, Rcor3, Spata13, Arl3, Zcchc24, Ccsap, Brpf3, Clec18a,
Hk2, Gna13, Canx, Syf2, Phyhipl, Mbp, Camta1, Smg6, Shank2, Nt5e, Cacng2, Lrrc3, Kcnc1, Slc2a10, Klf1, Igf1r, Card14, Iqsec2, Slco2a1, Syt2, Sufu, Ch25h, Klhl15, Rasal1, Cmip,
Supt6, Robo1, Zcchc14, Slc38a5, Acvr2b, Pcbp2, Scgb2a2, Sim2, Zxdb, Fam78a, Sgf29, Arb2a, Phf24, Kazn, Kcna6, Hycc2, Myh15, Fam135b, Gyg1, Msmo1, Tacr1, Epg5, Ccdc68, Cpa3, Tet3,
Shisa6, Xk, Esyt3, Frem2, Hal, Syt11, Hspa12a, Klk4, Veph1, Sod2, Lin54, Klhl3, Smim14, Pax2, Nfyb, Siah3, Lrrc51, Trim54, Atrn, Nfasc, Ppp5c, Sbno1, Gas7, Enah, Fcrl1,
Kcnh4, Ppp1r14b, Thra, Atp5f1e, Il10ra, Epha10, Osbpl1a, Fgf1, Amdhd2, Pdlim5, Unc5d, Fam222b, Ric1, Zfp706, Tmem63b, Cisd1, Ccdc14, Rpl10a, Mapkbp1, Wrn, Gjb3, Hook1, Cnksr2, Iffo2, Epn2,
Olfml2a, Nefl, Nin, Sestd1, Mamdc4, Cnnm1, Pnma3, Ltn1, Mcu, Scai, Gk5, Cxcl12, Nxpe3, Plet1, Mrps26, Cdk14, Pex11b, Fstl4, Ccdc136, Dqx1, Smco3, Nfs1, Plxdc1, Slc60a1, Tuft1,
Trpa1, Itgav, Fam219a, Rbm7, Tspan9, Rab3b, Armc8, CXORF36, Fkbp14, Baalc, Tceal6, Arsg, Csnk1g1, Htatip2, Aqp7, Csad, Rab35, Park7, Entpd1, Six3, Oprk1, Ttc8, Ttc7b, Cd96, Meis2,
Bcar1, Tmem26, Tmem184a, Srsf10, Semg1, Scn9a, Pgrmc1, Tnni1, Raph1, ARPC4-TTLL3, Gtf2e1, Cbx7, Nfia, Prss35, ZBED8, Pheta2, Adam19, Irag1, Slc35f1, Prep, Lsamp, Ncs1, Col4a5, Kctd15, Cyria,
Crebbp, Peak1, Tet1, Gria3, ZNF781, Zfp618, Nrl, Qki, Ctdspl, Grk6, Hnrnpu, Tars3, Wnt2b, Mfap3l, Ablim1, Cdh5, Mycbp2, Myt1l, Hif3a, Slc7a6, Fads1, Prlr, Baz2a, Mtmr11, Yaf2,
Tm9sf3, Cep57l1, Crb2, Sgtb, Nprl3, Apba2, Ptpn1, Tmem268, Map7d3, Adra2b, Ccdc51, Galnt10, Qrsl1, Tgm7, Arhgap24, Pdia6, Smarce1, Zfand1, Celf4, Rreb1, Pak4, Eml5, Aif1l, Kank2, Slc9a9,
Polm, Trim2, Phf19, Vps36, Rhobtb2, Msl1, Arhgap36, Slc2a12, Mroh9, Ccdc120, Slc38a1, Il7, Oaz3, Bmpr1a, Fbxo28, Selenot, Slc46a1, Slc24a2, Kcnn3, C6ORF223, Il18bp, Dpp9, Shroom4, Pcsk4, Gjb4,
Lrp12, Nkain2, Sox8, Tmco4, Scrt1, Shc2, Foxj3, Zc3h12c, Setbp1, Cyb561d1, Hyou1, Trib1, Lrrc59, Ireb2, Jun, Rgs5, Upb1, Arl13b, Shisa2, Stxbp4, Adamts16, Calcr, Sfxn1, Pmch, Pde4d,
Lrrc8c, Tfcp2l1, Ccng1, Golph3, Septin8, Taok1, Gpsm1, Klk10, Mal2, Uqcrb, Rnd3, Teddm1a, Zfp667, Zfp641, Hip1, Mfap5, Artn, Tspan17, Phkg2, Slit1, Ankrd29, Mtx3, Mfap3, Abcf1, Fntb,
Tmem86a, Mmp11, ZNF189, Epdr1, Spock3, Men1, Trio, Adrb3, Uhmk1, Ank1, Dok5, CLEC18C, Wdr64, Cd300lf, Igf2, LINC01588, Slc17a7, Cdca4, Foxn1, Marf1, Mff, Eva1a, Vnn1, Ttyh2, Ggnbp2,
Nploc4, Adck1, Gmnc, Slc7a8, Chm, Rab18, Srf, Smad6, Zeb2, Vps54, Zfp652, Pid1, Bod1, Stk24, Sat1, Abca1, Fbxo10, Mmab, Slc2a13, Jph4, Slain2, Uprt, Mmp16, Synj2bp, Zbtb34,
Rap2c, Mbtps2, Adgrg2, Uvrag, Ripply3, Pbx1, Snx19, Plxna1, Zfp740, Zdhhc20, Ank, ZNF362, Chic1, Onecut2, Ptpro, C10ORF55, Gja1, Trdmt1, Fstl5, Flvcr2, Prrt1, Utrn, Akt3, B4galt7, Ptgfrn,
Skp1, Fblim1, C17ORF107, Hrh4, Igfbp5, Fcgr4, Lnx1, Stat5a, Lcor, Slc45a2, Galnt9, Polr2m, Recql5, Tmem237, Kynu, Sephs1, Zfp488, Ntrk2, Bcap29, Rph3a, Rabgef1, Sort1, Dnajc19, Hif1an, Dlgap4,
Colgalt2, Tfcp2, Sephs2, Sgms2, Mecom, Kcns3, Arfrp1, Dynap, Ppargc1b, Tk1, Hs2st1, Mex3b, Rad50, Slc22a2, Dapk2, Ifi30, Vdac1, Pde7a, Lcn15, Dpysl3, Gpd1l, Prrc2b, Ldb3, Pdss2, Map3k4,
Abcc5, Slc28a1, Atosb, Nxph3, Tmem185b, Tmem167, Dtnb, Cycs, Lrit3, Ranbp10, Atad1, Ncoa4, Tnfsf4, Eepd1, CHURC1-FNTB, Irx4, Crat, Kcnab1, Pgs1, Tmem81, Tor1aip2, Nemp2, Acvr1c, St3gal5, Fgfr1,
Ly6h, Capn5, Pgam1, Hoxc13, Cisd3, Mnat1, Crebzf, Zfp445, Dusp4, Kmt5c, PLAC4, Erg, Mxd1, Tnpo1, Gpc6, POLR2J3, Brms1l, Gjb1, Rhbdd1, Fmo2, Zmiz2, Myo10, Krt80, Adat1, Spata18,
Foxe1, Erlin1, Pdpr, C10ORF76, Cdh10, Parp8, Slc30a4, Nfkb2, Bfsp2, Ssh2, Rgs6, Gng10, Adnp2, Fscn3, Col24a1, Prr9, Acsl6, Ppp1r3b, Grap, Cxcr3, Cpt1b, Rgs10, ZNF780B, Septin9, Mmut,
B3gnt7, Esrrg, Ssbp3, Mapk8ip1, Eml1, Purg, Sc5d, Lamc1, Acbd4, Rnf40, Plag1, P2ry13, Nell2, Mlxip, Rapsn, Rexo1, Man1b1, Ca13, KIAA1755, Gopc, Uty, Stx2, Rnf125, Natd1, Sez6l,
Tmem33, Plcxd3, Cc2d1b, Klrg1, Dot1l, Gstm2, Elp5, Zfp385a, Rnls, Manbal, Erich6b, Kcnq5, Zfp704, Mmd2, Pnpla5, Dnajb12, C21ORF59, Tmem242, Irf6, Inpp5e, Septin5, Dnajb3, Tnip3, Rab3gap1, Krt6a,
ZNF233, Nckap5, Nufip2, Mex3c, C12ORF75, Gngt2, ZNF862, Krt6b, Usp12, Nalf1, Tmtc2, Slc31a1, Scyl3, Leng9, Srsf6, Eefsec, Psmb2, Nudt16, Slitrk1, Dhcr24, Cand1, Gpr84, Smurf1, Csrnp3, Spry3,
Afap1l1, Sdk2, Clcn4, Gfra1, TRIM74, Pim2, Klk11, Tent4b, Faim2, Strn, Stau1, Cse1l, B3gat3, Rdh10, Slc35a3, Klf9, Otud3, Myh9, Wdr5, Hnmt, Sntb2, Golph3l, Mpeg1, Ppbp, Zfp661,
Cux2, Map3k8, Mapkapk2, Ptar1, Ensa, Il2rg, Usp36, Zc3h18, Shank3, Surf4, Msh4, Pea15a, CYP2C18, Mxi1, Entpd6, Chtf8, Atxn2l, Sertad3, Phyhip, Ccn2, Isca1, Rnf170, Swsap1, Parp1, Kcna1,
Entrep2, Dbndd1, Sdc3, Mb21d2, Snx20, Lhfpl6, Mlf2, Ms4a3, Polr2a
